primary ciliary dyskinesia 55
Homo sapiens, Rat Genome Database disease ontology annotations

A primary ciliary dyskinesia characterized by impairment of the function of the motile cilia of the airways, resulting in chronic respiratory tract infections and has material basis in homozygous or compound heterozygous mutation in the CFAP221 gene on chromosome 2q14.

Identifier: DOID:0061226
Synonyms: azoospermia, obstructive, and chronic sinopulmonary infections; Azoospermia sinopulmonary infections; Azoospermia-sinopulmonary infections syndrome; Barry-Perkins-Young syndrome; CILD55; sinusitis-infertility syndrome
Parent terms: is a autosomal recessive disease; is a oligospermia; is a Respiratory Tract Infections; is a primary ciliary dyskinesia
Evidence codes: IAGP association of genotype and phenotype

Genes annotated directly (2):
- CFAP221 (cilia and flagella associated protein 221): IAGP from ClinVar; IAGP from OMIM; IAGP from ClinVar PMID:25741868; 1 more
- PGK1 (phosphoglycerate kinase 1): IAGP from ClinVar
